hsa-miR-214-3p
Homo sapiens, DIANA-TarBase v9

Targets supported by HITS-CLIP (2312):
A2M, AAK1, ABAT, ABCA2, ABCA3, ABCA5, ABCB1, ABCC8, ABCG1, ABHD16A, ABHD17B, ABHD2, ABHD6, ABHD8, ABI1, ABI2, ACADVL, ACBD3, ACE, ACLY, ACO1, ACOT1, ACOX1, ACSF3, ACSL1,
ACSL4, ACTA1, ACTB, ACTG1, ACTN4, ACTR3, ACVR2A, ACVR2B, ADAMTSL2, ADCY2, ADCY3, ADCY5, ADCY9, ADCYAP1R1, ADD1, ADGRA2, ADGRB2, ADGRD1, ADGRG1, ADGRL1, ADGRL3, ADGRL4, ADIPOR2, ADK, ADNP,
ADORA1, ADPGK, ADPRH, ADRM1, AFDN, AFF2, AFG3L2, AFTPH, AGAP2, AGBL5, AGFG1, AGK, AGL, AGO2, AGPAT1, AGPAT3, AGPAT5, AGRN, AGT, AHDC1, AHI1, AK1, AK7, AKAP10, AKAP13,
AKIRIN1, AKIRIN2, ALAD, ALAS1, ALDH18A1, ALDH6A1, ALDH7A1, ALG8, ALPK3, ALPL, AMFR, AMIGO2, AMOTL2, AMY2B, ANAPC2, ANGEL2, ANK2, ANK3, ANKFY1, ANKHD1, ANKHD1-EIF4EBP3, ANKIB1, ANKRD12, ANKRD17, ANKRD28,
ANKRD36, ANKRD44, ANKRD46, ANKRD6, ANKRD9, ANKS1B, ANKZF1, ANLN, ANO10, ANO3, ANO8, ANOS1, ANP32B, ANXA2, ANXA6, AP1S1, AP1S2, AP2A2, AP2B1, AP3M2, APAF1, APBB2, APH1B, APLNR, APLP1,
APLP2, APP, APPBP2, AQR, ARF1, ARF3, ARF4, ARFGAP2, ARFGEF3, ARG2, ARHGAP12, ARHGAP18, ARHGAP21, ARHGAP26, ARHGAP32, ARHGAP35, ARHGEF11, ARHGEF12, ARHGEF17, ARHGEF3, ARHGEF4, ARID1A, ARIH1, ARL2-SNX15, ARL5B,
ARL6IP1, ARL8B, ARMCX3, ARMCX5-GPRASP2, ARNT2, ARPC4, ARPC4-TTLL3, ARPP21, ARRB2, ARRDC2, ARRDC3, ARSB, AS3MT, ASAP1, ASAP2, ASCC2, ASDURF, ASH1L, ASPHD1, ASTN1, ASXL1, ASXL2, ATE1, ATF2, ATF6,
ATF6B, ATF7IP, ATG4B, ATG9A, ATOSB, ATP11A, ATP13A2, ATP1A2, ATP1A3, ATP2B1, ATP2B4, ATP2C1, ATP5F1B, ATP5MF-PTCD1, ATP5MG, ATP5PO, ATP6AP1, ATP6AP2, ATP6V0A1, ATP6V1C1, ATP6V1E1, ATP6V1F, ATP7A, ATP8A2, ATP8B2,
ATP9A, ATRN, ATRNL1, ATRX, ATXN1L, ATXN7, ATXN7L3B, AUTS2, AVL9, AXL, B3GALT5, B3GAT3, B4GALT4, B9D2, BACE1, BAG6, BAHD1, BAIAP2, BAIAP3, BAP1, BAZ1B, BAZ2A, BBC3, BCAR1, BCL2L1,
BCL2L13, BCL6, BCL7A, BCOR, BDP1, BEX3, BIN1, BIRC6, BIVM, BIVM-ERCC5, BLTP1, BLTP3B, BMAL1, BMI1, BMPR2, BNIP2, BNIP5, BORCS7-ASMT, BPHL, BRD2, BRINP2, BRPF3, BRSK1, BRSK2, BRWD1,
BTAF1, BTBD1, BTBD6, BTF3L4, BTRC, C19orf47, C1orf115, C22orf39, C2CD2, C2CD5, C5orf24, C6orf136, C7orf25, CA2, CAB39, CABIN1, CACNA1C, CACNA2D1, CACNA2D2, CACNG7, CACTIN, CADM2, CADM3, CADPS, CALB2,
CALCOCO1, CALD1, CALM3, CAMK1D, CAMK2A, CAMSAP2, CAMSAP3, CAMTA1, CANX, CAP1, CAPN3, CAPZB, CASD1, CAV1, CAVIN1, CBFA2T2, CBR1, CBX3, CBX5, CBX6, CC2D2A, CCDC183, CCDC184, CCDC47, CCDC6,
CCDC71, CCDC85A, CCHCR1, CCK, CCL2, CCND1, CCNE1, CCNT1, CCNT2, CD2AP, CD47, CD53, CD59, CD9, CDC42EP2, CDC42SE1, CDC42SE2, CDC50A, CDCA8, CDH10, CDH2, CDIN1, CDK13, CDK5R1, CDO1,
CDV3, CDYL2, CEBPZ, CECR2, CELF1, CELF4, CELF6, CELSR2, CELSR3, CEMIP2, CENPB, CENPF, CEP135, CEP170, CEP350, CEP68, CEP97, CERS1, CERT1, CES4A, CFAP20, CFAP97, CFL2, CHCHD6, CHD2,
CHD6, CHD7, CHD8, CHD9, CHGA, CHIC1, CHL1, CHMP7, CHN1, CHPF, CHPT1, CHRM1, CHRM3, CHST11, CHST12, CHST2, CHSY1, CIAO3, CIC, CIPC, CIT, CITED1, CITED2, CIZ1, CKMT2,
CLASP1, CLEC16A, CLGN, CLIC1, CLIC4, CLINT1, CLIP1, CLIP3, CLMN, CLOCK, CLPTM1, CLPTM1L, CLTC, CMAS, CMIP, CMTR1, CNDP2, CNIH1, CNIH4, CNKSR3, CNNM2, CNOT1, CNOT2, CNOT4, CNOT9,
CNR1, CNST, CNTFR, CNTN1, CNTN2, CNTNAP1, CNTNAP3, CNTNAP5, COA7, COBL, COG1, COG6, COL1A1, COL1A2, COL3A1, COL4A2, COL6A1, COL6A2, COMMD2, COMMD3-BMI1, COPA, COPB1, COPB2, COPG1, COPG2,
COPS2, COPS3, COPS4, COPS6, CORO7, CORO7-PAM16, COX17, COX7B, CPA2, CPD, CPEB3, CPOX, CPSF1, CPSF6, CPSF7, CPT1A, CRB1, CREB1, CREB5, CREBL2, CRELD1, CRIM1, CRISPLD2, CRKL, CSDE1,
CSE1L, CSF1, CSF1R, CSMD3, CSNK1A1, CSNK1G3, CSNK2A1, CSPG4, CSTPP1, CTBP2, CTCF, CTDSP2, CTNNA1, CTNNA2, CTNNA3, CTNND1, CTRB2, CTSC, CTSF, CTTNBP2, CTTNBP2NL, CUL4B, CUX2, CXXC4, CYBRD1,
CYFIP1, CYFIP2, CYP2U1, CYP46A1, CYYR1, DAAM2, DAD1, DAGLA, DALRD3, DCAF1, DCAF10, DCAF15, DCAF16, DCHS1, DCLK1, DCP2, DCTN1, DCUN1D1, DCUN1D4, DCUN1D5, DDAH1, DDB1, DDHD2, DDI2, DDIT4,
DDR2, DDX10, DDX17, DDX18, DDX24, DDX42, DDX54, DEGS2, DENND2B, DENND4A, DENND4B, DENND5A, DEPDC5, DERL2, DGKG, DGLUCY, DHCR7, DHRSX, DHX15, DHX30, DHX32, DHX33, DHX9, DISP1, DISP3,
DKK3, DLAT, DLG1, DLG3, DLGAP1, DMWD, DMXL1, DMXL2, DNAAF9, DNAH11, DNAJA1, DNAJB1, DNAJC13, DNAJC18, DNAJC21, DNAJC27, DNAJC3, DNAJC6, DNM1, DNM1L, DNMT3A, DOCK4, DOCK6, DOCK9, DPF2,
DPM3, DPP10, DPYSL5, DRG2, DRP2, DSCAM, DSCAML1, DSP, DST, DSTYK, DTX3, DUSP16, DUSP5, DYNC1H1, DYNC1LI1, DYNC1LI2, DYNLL2, DYRK1A, E2F4, ECPAS, EDARADD, EDC4, EDEM3, EEA1, EEF1A2,
EEF2, EEIG1, EFCAB14, EFNB2, EFR3A, EHBP1, EHD2, EHD4, EI24, EIF1, EIF2A, EIF2AK1, EIF2AK4, EIF3B, EIF3K, EIF4A2, EIF4E3, EIF4ENIF1, EIF4G2, EIF4G3, EIF5A, EIF5A2, ELAPOR1, ELAVL3, ELF2,
ELL2, ELMO1, ELMOD1, ELN, ELOVL5, EMC1, EML2, EML5, ENDOD1, ENO2, ENPP2, ENSG00000197991, ENSG00000203546, ENSG00000214265, ENSG00000228144, ENSG00000249209, ENSG00000249240, ENSG00000250349, ENSG00000254536, ENSG00000254692, ENSG00000254706, ENSG00000256206, ENSG00000256646, ENSG00000256861, ENSG00000258064,
ENSG00000258461, ENSG00000258674, ENSG00000259164, ENSG00000260729, ENSG00000262526, ENSG00000264324, ENSG00000268083, ENSG00000269590, ENSG00000269711, ENSG00000270149, ENSG00000271741, ENSG00000272896, ENSG00000273025, ENSG00000282034, ENSG00000282218, ENSG00000283321, ENSG00000284057, ENSG00000284431, ENSG00000284931, ENSG00000284946, ENSG00000284969, ENSG00000285304, ENSG00000285404, ENSG00000285505, ENSG00000285547,
ENSG00000285589, ENSG00000285816, ENSG00000285827, ENSG00000285942, ENSG00000285982, ENSG00000288520, ENSG00000288550, ENSG00000288637, ENSG00000288725, ENSG00000289517, ENSG00000290180, ENSG00000290263, ENSG00000290315, ENTPD1, ENTREP2, EOLA1, EP300, EP400, EPHA4, EPHA5, EPHX1, EPHX2, EPM2AIP1, EPOP, EPRS1,
ERAP1, ERBB4, ERBIN, ERC2, ERCC5, ERLIN2, ERMP1, ERO1A, ESYT2, ETNK1, ETS1, ETS2, ETV1, ETV6, EVI5, EXD2, EXOC1, EXOC2, EXOC4, EXOC6, EXT1, EXT2, EXTL1, F11R, F2RL1,
FABP7, FADS1, FAF1, FAIM2, FAM114A1, FAM117B, FAM120C, FAM131B, FAM135A, FAM161B, FAM168A, FAM171A1, FAM171B, FAM174A, FAM193A, FAM193B, FAM204A, FAM219A, FAM222B, FAM43A, FAM43B, FAM8A1, FASN, FAT3, FAT4,
FAXC, FBLN1, FBLN5, FBN1, FBXO11, FBXO16, FBXO21, FBXO30, FBXO34, FBXO45, FBXW5, FBXW9, FCHO1, FCHSD2, FEM1B, FGD5, FGF14, FGFR1, FHIP1B, FHIP2A, FHL1, FHOD3, FKBP8, FLACC1, FLNB,
FLNC, FLRT3, FLT4, FLYWCH1, FMN2, FN1, FNBP1, FNBP4, FNDC10, FNDC3B, FOCAD, FOLH1, FOLR1, FOSL2, FOXN3, FOXP2, FOXRED1, FRAS1, FRMD3, FRRS1L, FRS2, FRYL, FRZB, FTO, FUNDC1,
FURIN, FUT9, FUZ, FXYD7, FYCO1, G3BP1, G3BP2, G6PC2, GABPB1, GABPB2, GABRB1, GABRG2, GAD1, GAK, GALNT1, GALNT16, GALNT17, GALR1, GAN, GAREM1, GARS1, GAS7, GATAD2B, GBA1, GBF1,
GCC2, GCDH, GCLM, GCN1, GDAP1, GDAP1L1, GDF15, GDF5, GET4, GFM1, GFOD1, GFPT2, GGA1, GGA2, GGCX, GHITM, GIGYF1, GIGYF2, GIPC1, GIT1, GIT2, GJA1, GJA5, GLB1L, GLB1L2,
GLCCI1, GLCE, GLMN, GLO1, GLUL, GMCL1, GMPS, GNA12, GNA13, GNAI1, GNAO1, GNAQ, GNAZ, GNB1, GNG12, GNL3, GNPAT, GNPTAB, GNS, GOLGA2, GOLGA7, GOLGA7B, GOLGB1, GOLM2, GOLPH3,
GORASP1, GORASP2, GP1BB, GP2, GPATCH8, GPBP1, GPD2, GPM6B, GPR137B, GPR146, GPR155, GPR26, GPR27, GPR37, GPR6, GPR63, GPRASP2, GPRASP3, GPRC5B, GPRIN3, GREB1, GREB1L, GRIA2, GRIA3, GRIA4,
GRIN1, GRIN2B, GRM5, GRP, GSK3B, GSTCD, GTF3C1, GTF3C3, GUCY1A1, H1-0, H1-3, H2BC7, HAPSTR1, HAUS3, HBG1, HCCS, HCFC2, HCN1, HCRTR2, HDAC2, HDAC6, HEATR5A, HEATR5B, HEATR6, HECTD1,
HECTD4, HEG1, HELZ, HELZ2, HEPACAM, HERC1, HERC2, HERC3, HEXA, HGSNAT, HHIP, HHIPL1, HIF1A, HIPK1, HIPK2, HIPK3, HIRA, HIVEP1, HLA-B, HLCS, HLF, HM13, HMCES, HMCN1, HMGCS1,
HNRNPA3, HNRNPAB, HNRNPC, HNRNPK, HNRNPLL, HOMER1, HOOK3, HOXC10, HP1BP3, HPCAL1, HPCAL4, HPF1, HS2ST1, HS3ST2, HS6ST3, HSP90AB1, HSP90B1, HSPA12A, HSPA2, HSPBP1, HSPH1, HTR4, HTT, HUWE1, HYCC2,
IARS1, ICAM5, ICE1, ID4, IDE, IER3, IER5L, IFRD1, IGF1R, IGFBP5, IGIP, IGSF21, IGSF8, IKBIP, IL4R, ILF2, ILF3, ILKAP, IMPA1, INA, INCENP, INPP5F, INSM2, INSR, INTS1,
INTS10, INTS7, IPO13, IPO5, IPO7, IPO9, IQGAP1, IQSEC1, IRAG1, IREB2, IRF2BP1, IRS2, ISCU, ITCH, ITGA7, ITGAV, ITGB5, ITM2A, ITM2B, ITM2C, ITPR1, ITPR2, ITPRID2, ITPRIPL2, ITSN1,
JADE1, JAG2, JAK1, JAM2, JARID2, JAZF1, JUNB, KALRN, KAT6A, KAT7, KAT8, KATNAL1, KATNBL1, KBTBD11, KBTBD7, KCNAB2, KCNC2, KCND2, KCNH1, KCNH2, KCNJ2, KCNJ4, KCNJ8, KCNJ9, KCNK3,
KCNMB4, KCNN3, KCNQ3, KCNS1, KCNT1, KCTD16, KDELR1, KDM3A, KDM5B, KDM5C, KDM5D, KDSR, KHDC4, KIAA0232, KIAA0319, KIAA1549L, KIF13A, KIF1A, KIF1B, KIF21A, KIF3B, KIF5A, KIF5B, KIF5C, KIFAP3,
KIFC1, KIT, KIZ, KLC2, KLF7, KLF9, KLHDC10, KLHDC2, KLHL15, KLHL2, KLHL22, KLHL32, KLHL42, KMT2A, KMT2C, KMT2D, KMT5B, KPNA5, KPNA6, KRT8, LAMA2, LAMC1, LAMP2, LAMTOR2, LAMTOR3,
LANCL1, LANCL3, LAP3, LAPTM4B, LARP1, LARP1B, LARP4, LATS1, LCMT1, LCOR, LDAF1, LEMD3, LEPR, LGR5, LIMK2, LINGO3, LIPA, LMAN2L, LMBR1L, LMBRD1, LMBRD2, LMLN, LMO3, LMO7, LMTK2,
LNPEP, LNX1, LOC114841035, LOC128125822, LPCAT2, LPCAT4, LPP, LRFN4, LRIG1, LRIG3, LRP1, LRP10, LRP12, LRP1B, LRP6, LRRC1, LRRC14, LRRC4, LRRC41, LRRC42, LRRC47, LRRC57, LRRC75B, LRRC8A, LRRFIP2,
LRRK2, LRRN2, LRRN3, LRSAM1, LRTM2, LSM11, LTAP1, LTBP1, LTBP2, LUC7L3, LUZP1, LY6H, LYNX1, LZTR1, MACF1, MACO1, MAFK, MAGEE1, MAGEE2, MAGI1, MAIP1, MALT1, MAN1A2, MAN2A2, MAP1A,
MAP1B, MAP1LC3A, MAP1LC3B2, MAP1S, MAP2, MAP2K4, MAP3K1, MAP3K11, MAP3K13, MAP3K3, MAP3K4, MAP3K9, MAP7, MAP7D1, MAP7D2, MAPK1, MAPK10, MAPK14, MAPK1IP1L, MAPK4, MAPK6, MAPK7, MAPK8, MAPKAPK2, MAPRE1,
MAPT, MARCHF6, MARCKSL1, MARK1, MARK2, MAS1, MASTL, MATR3, MAZ, MBD2, MBD5, MBNL1, MCCC1, MCF2L, MCOLN1, MCRS1, MDC1, MDFI, MDN1, MED1, MED17, MED24, MED25, MED28, MEF2A,
MEF2C, MEF2D, MEIS2, MEST, MET, MFHAS1, MFSD1, MFSD2A, MFSD6, MGAT1, MGAT3, MGAT4A, MGLL, MGST2, MIA-RAB4B, MIA3, MIDEAS, MIDN, MIMS2, MINK1, MIOS, MKRN1, MLC1, MLLT6, MLXIP,
MMD, MMGT1, MN1, MNT, MOCS1, MOG, MON2, MOSMO, MOV10, MPC2, MPDZ, MPHOSPH8, MPPED1, MRC2, MRPS10, MRPS30, MSH3, MSH6, MSI2, MSL1, MSMO1, MT1E, MT3, MTDH, MTG1,
MTHFD1L, MTMR1, MTMR12, MTMR3, MTMR6, MTPN, MTREX, MTUS1, MVD, MVP, MYADM, MYBPC3, MYCBP2, MYEF2, MYH9, MYL12A, MYO10, MYO18A, MYO19, MYO1F, MYO5B, MYOCD, MYOF, MYPN, MYPOP,
MYRF, MYT1L, MZT2A, NAA30, NAA50, NAB2, NABP1, NADK2, NALCN, NALF1, NAMPT, NAP1L1, NAPB, NARF, NARS1, NAV1, NAXE, NBR1, NCAM2, NCKAP1, NCOA1, NCOA2, NCOA3, NCOA4, NCS1,
NDRG2, NDRG4, NDUFA10, NDUFA6, NDUFA8, NDUFAF4, NDUFC2, NDUFS8, NECAP1, NECTIN4, NEDD9, NEFH, NEGR1, NEK2, NELFB, NEO1, NEURL1B, NEUROD6, NF1, NFASC, NFAT5, NFATC3, NFE2L1, NFE2L2, NFIA,
NFIC, NFIL3, NFRKB, NGRN, NHLRC2, NICOL1, NID1, NIN, NIPSNAP1, NISCH, NKAPD1, NKTR, NLK, NNT, NOA1, NOC2L, NOP58, NOS1AP, NOTCH2, NPC1, NPEPL1, NPLOC4, NPR1, NPRL3, NPTX1,
NPTX2, NPY5R, NR2F2, NR3C2, NR4A2, NR5A2, NRCAM, NRDC, NRP1, NRXN1, NRXN2, NRXN3, NSA2, NSD3, NT5C2, NT5DC2, NTN1, NUCKS1, NUDCD3, NUDT13, NUDT21, NUP155, NUP160, NUP214, NUP43,
NXT1, NYAP1, OBI1, OGA, OGDH, OGFOD1, OPRM1, OPTN, ORMDL2, OS9, OSBP, OSBPL1A, OSBPL2, OSBPL6, OSBPL7, OTUB1, P2RX5, P2RX5-TAX1BP3, PABIR1, PABIR2, PACC1, PAF1, PAFAH1B1, PAICS, PAIP1,
PAK2, PAK4, PAK5, PAK6, PALM2AKAP2, PALS1, PAN3, PANK2, PANK3, PANK4, PAPOLA, PAPOLG, PAPSS1, PARD3, PARM1, PARP3, PCBP2, PCCB, PCDH19, PCDH20, PCDH7, PCDHAC2, PCDHGA11, PCGF3, PCMT1,
PCNX1, PCNX3, PCNX4, PCOLCE, PCSK7, PCYOX1, PDAP1, PDCD2, PDE3B, PDE4B, PDE4DIP, PDHB, PDXP, PDZD2, PDZD8, PELI1, PELP1, PER2, PER3, PERP, PEX11B, PEX13, PFKL, PFKP, PGAP1,
PGM1, PGM2, PGM2L1, PGPEP1, PGRMC2, PGS1, PHACTR3, PHF13, PHF20, PHF20L1, PHGDH, PHIP, PHLDB2, PHTF2, PHYHIPL, PI4K2B, PI4KA, PI4KB, PIAS1, PIAS2, PICALM, PIGG, PIK3AP1, PIK3CG, PIK3R3,
PIK3R4, PIKFYVE, PITPNC1, PITPNM1, PITPNM2, PITPNM3, PJA1, PKIA, PKM, PKNOX2, PKP4, PLBD2, PLCB1, PLCB2, PLCD3, PLCG1, PLD1, PLEC, PLEKHA6, PLEKHG5, PLEKHM1, PLEKHM2, PLEKHM3, PLEKHO2, PLK2,
PLPPR2, PLRG1, PLS3, PLXNA2, PLXNA4, PLXNB2, PMP22, PMPCA, PNOC, PNPT1, PODXL2, POLDIP3, POLG, POLR3C, POLR3D, POMGNT1, POU2F1, POU6F1, POU6F2, PPA1, PPM1F, PPM1L, PPOX, PPP1R13B, PPP2R1B,
PPP2R5E, PPP3CB, PPP4R3A, PPP6C, PPP6R2, PPT2, PPT2-EGFL8, PRAG1, PRC1, PRDX2, PRDX3, PRICKLE2, PRKAA1, PRKACA, PRKACB, PRKAR2B, PRKCA, PRKDC, PRKRA, PRMT3, PRODH, PROM1, PROSER1, PRPF39, PRPF8,
PRR13, PRR7, PRRC2A, PRRC2B, PRRC2C, PRRT2, PRUNE1, PRUNE2, PRX, PRXL2B, PSAP, PSAT1, PSD, PSD3, PSEN1, PSIP1, PSMA1, PSMA2, PSMA4, PSMA5, PSMA7, PSMD12, PSMD3, PSMD7, PSMD8,
PTBP1, PTBP2, PTBP3, PTGER3, PTGES3, PTGR3, PTGS2, PTK2B, PTP4A1, PTP4A2, PTPN11, PTPN21, PTPN9, PTPRD, PTPRE, PTPRF, PTPRG, PTPRM, PTPRN, PTPRO, PTPRT, PTPRZ1, PUM1, PUM2, PURA,
PURB, PXDN, PXN, PYGL, QPCTL, QRICH1, QSER1, QSOX1, R3HDM1, RAB10, RAB11B, RAB11FIP2, RAB1B, RAB22A, RAB2B, RAB32, RAB33A, RAB3GAP1, RAB4B, RAB5B, RAB5C, RAB6A, RAB8A, RAB9A, RABEP1,
RABGAP1, RAI1, RAI14, RALGAPB, RANBP2, RANBP6, RAP1GDS1, RAP2B, RAPGEF1, RAPGEF2, RARS1, RASA2, RASAL2, RASEF, RASGRF1, RASGRP1, RBBP4, RBBP6, RBBP7, RBCK1, RBFA, RBFOX1, RBM12, RBM23, RBM25,
RBM26, RBM27, RBM27-POU4F3, RBM39, RBMS1, RBP4, RBX1, RC3H1, RC3H2, RCAN1, RCAN2, RCBTB2, RCHY1, REEP1, REEP2, REEP5, RELA, REPS1, REST, RET, RETREG1, RFT1, RFTN1, RFX3, RGMB,
RGS4, RGS7BP, RHBDF1, RHEB, RHOA, RHOB, RHOBTB1, RHOBTB2, RHOBTB3, RHOQ, RHOU, RIC3, RICTOR, RIF1, RIOX1, RNASE1, RNF112, RNF115, RNF123, RNF130, RNF144A, RNF144B, RNF146, RNF182, RNF208,
RNF44, RNFT2, RNH1, RNMT, RNPEPL1, RORA, RORB, RPL19, RPL8, RPLP0, RPN2, RPS16, RPS5, RRAGA, RRAGC, RRAGD, RRP12, RSPRY1, RSRC2, RTCB, RTL10, RTN1, RTTN, RUBCN, RUNDC3B,
RUSC2, RXFP1, RXFP3, RXRB, RXRG, RYR1, RYR2, S1PR3, SACM1L, SALL1, SAP130, SASH1, SBF2, SBK1, SBNO1, SCAF1, SCAF11, SCAF4, SCAI, SCAMP1, SCAP, SCARB2, SCCPDH, SCGB1D2, SCN2A,
SCN3A, SCN4B, SCN5A, SCO1, SCRIB, SCRN3, SDAD1, SDC2, SDHB, SEC11A, SEC13, SEC14L1, SEC23A, SEC24B, SEC31A, SEC61B, SEC62, SEC63, SECISBP2L, SEMA3F, SEMA3G, SEMA4B, SEMA5B, SEMA6B, SENP2,
SENP5, SENP6, SEPSECS, SEPT5-GP1BB, SEPTIN3, SEPTIN7, SERINC3, SERPINE2, SERPINI1, SERTAD4, SESN1, SESN2, SESN3, SETD1B, SETD2, SETD5, SETX, SEZ6, SEZ6L, SEZ6L2, SF3B2, SF3B4, SFRP1, SGIP1, SGSM3,
SH3D19, SH3GL2, SH3GL3, SH3GLB2, SHANK3, SHARPIN, SHISA4, SHISA5, SHISA7, SHISAL1, SHKBP1, SHOC2, SIDT2, SIK2, SIK3, SIKE1, SIN3B, SIPA1L1, SIVA1, SKI, SLC12A4, SLC12A5, SLC12A6, SLC12A7, SLC15A4,
SLC16A6, SLC16A7, SLC16A9, SLC1A6, SLC20A1, SLC20A2, SLC22A17, SLC22A23, SLC23A2, SLC24A2, SLC25A32, SLC25A38, SLC26A11, SLC27A4, SLC2A13, SLC30A6, SLC31A1, SLC31A2, SLC32A1, SLC35A3, SLC35C1, SLC35E1, SLC35E2B, SLC35F1, SLC35F5,
SLC36A1, SLC37A1, SLC38A1, SLC38A9, SLC39A14, SLC39A3, SLC39A9, SLC3A2, SLC41A3, SLC43A2, SLC44A2, SLC44A5, SLC45A4, SLC46A1, SLC46A3, SLC4A10, SLC4A7, SLC4A8, SLC52A3, SLC61A1, SLC6A1, SLC6A12, SLC6A17, SLC71A2, SLC7A14,
SLC7A5, SLC7A6, SLC7A8, SLC8A2, SLC9A6, SLC9A8, SLCO3A1, SLCO5A1, SLFN11, SLIT1, SLIT2, SLITRK1, SLITRK3, SLITRK5, SLTM, SMAP1, SMARCA1, SMARCA4, SMARCA5, SMARCAD1, SMARCC2, SMARCD1, SMCR8, SMG1, SMG7,
SMPD1, SMURF1, SNAI1, SND1, SNN, SNPH, SNRNP200, SNRNP70, SNRPN, SNTB1, SNUPN, SNURF, SNX14, SNX18, SNX27, SNX3, SNX7, SOCS5, SOCS7, SON, SORBS1, SORBS2, SORL1, SORT1, SOS2,
SOX11, SP4, SPATA20, SPECC1L, SPECC1L-ADORA2A, SPHKAP, SPINDOC, SPPL2A, SPRED1, SPRED2, SPRED3, SPRY3, SPTAN1, SPTBN1, SPTLC1, SPTSSA, SQLE, SRC, SRCAP, SREBF2, SRGAP1, SRP72, SRPK1, SRRM2, SRSF1,
SRSF10, SSR3, SSR4, SSTR1, SSU72, ST13, ST18, ST6GALNAC6-1, ST8SIA2, ST8SIA3, STAT1, STAT3, STK11IP, STON2, STRA6, STRAP, STRBP, STT3A, STT3B, STX16-NPEPL1, STX1A, STXBP1, STXBP5, SUCLA2, SUGP1,
SUGP2, SUN1, SUN2, SUPT5H, SUPV3L1, SURF4, SUSD6, SV2A, SV2B, SVOP, SYNC, SYNCRIP, SYNE1, SYNGAP1, SYNJ1, SYNJ2, SYNJ2BP, SYNJ2BP-COX16, SYNRG, SYT11, SYT13, SYT16, SYT5, SYT7, TACC2,
TANC2, TANGO6, TAOK1, TAOK2, TBC1D10B, TBC1D20, TBC1D22B, TBC1D9, TBCE, TBCK, TBL1XR1, TBR1, TCF12, TCF25, TCF4, TCF7L1, TEF, TENM2, TET2, TET3, TFDP1, TFPI2, TGFBR3, TGM2, TGOLN2,
TGS1, THADA, THBS2, THOC1, THOC5, THRAP3, THSD1, TIAM2, TIFA, TINAGL1, TLCD3B, TLCD5, TLN1, TLN2, TM2D3, TM4SF1, TM9SF1, TM9SF4, TMBIM4, TMCO1, TMCO6, TMEM108, TMEM119, TMEM120A, TMEM120B,
TMEM127, TMEM131L, TMEM132A, TMEM132B, TMEM144, TMEM167A, TMEM178A, TMEM181, TMEM205, TMEM263, TMEM33, TMEM35B, TMEM63B, TMEM87A, TMEM9, TMEM98, TMTC1, TMTC2, TMTC3, TMTC4, TMX2-CTNND1, TNIK, TNKS, TNPO2, TNRC18,
TNRC6B, TOB2, TOE1, TOGARAM1, TOMM70, TONSL, TOP2B, TP53BP1, TPD52L2, TPGS1, TPR, TPRA1, TPST2, TRAF7, TRAK1, TRAM1, TRAM2, TRAPPC5, TRIM2, TRIM24, TRIM33, TRIM36, TRIM67, TRIO, TRIP12,
TRMT112, TRMT5, TRMU, TRPC1, TRPC4AP, TRPM6, TRPV2, TSC1, TSC22D2, TSLIG3B, TSPAN3, TSPAN7, TSPYL5, TTBK2, TTC17, TTC28, TTC39A, TTC39B, TTC39C, TTLL7, TTN, TTPAL, TTYH1, TTYH2, TUBA1A,
TUBA1B, TUBB, TUBB4B, TUBGCP2, TULP4, TUSC1, TUT1, TUT4, TWSG1, TXNRD1, TYSND1, U2SURP, UBA2, UBA5, UBA6, UBAP2L, UBE2D2, UBE2G2, UBE2H, UBE2I, UBE2J1, UBE2L3, UBE2O, UBE2Q1, UBE2R2,
UBE3A, UBE3C, UBE4A, UBE4B, UBN2, UBQLN2, UBR2, UBR3, UBR4, UBR5, UBXN1, UBXN10, UBXN7, UGT8, UHMK1, UHRF2, ULK1, ULK2, UNC13D, UNC5B, UPF1, UPF2, UQCR10, URB1, UROD,
USP14, USP22, USP24, USP25, USP31, USP33, USP34, USP46, USP5, USP7, USP8, USP9Y, UTP11, UTP20, UVSSA, VAC14, VAMP1, VANGL2, VASP, VAV3, VCPIP1, VEGFA, VGF, VIRMA, VMP1,
VPS13A, VPS13B, VPS13C, VPS16, VPS18, VPS26A, VPS26B, VPS33A, VPS35, VPS45, VPS8, VSIR, VSTM4, VTA1, VWA1, VWA2, VWA5A, VWA8, VWC2L, VWF, WAC, WASF2, WASF3, WDFY3, WDR11,
WDR20, WDR43, WDR45, WDR5, WDR6, WDR7, WDR75, WDR91, WDTC1, WEE1, WNK1, WNT3, WRAP73, WRNIP1, WSB1, XBP1, XK, XKR6, XPO1, XPO4, XPOT, YARS1, YDJC, YIF1A, YIPF3,
YIPF4, YJEFN3, YME1L1, YTHDF3, YWHAE, YWHAG, YWHAZ, ZBED1, ZBTB1, ZBTB16, ZBTB33, ZBTB34, ZBTB43, ZBTB44, ZBTB7A, ZC3H7A, ZC3H7B, ZCCHC14, ZDHHC17, ZDHHC3, ZDHHC6, ZDHHC9, ZER1, ZFAND3, ZFHX4,
ZFP36L1, ZFP91, ZFR, ZFYVE16, ZFYVE26, ZFYVE9, ZHX3, ZMIZ1, ZMYM2, ZMYM3, ZMYND19, ZNF12, ZNF148, ZNF280D, ZNF292, ZNF32, ZNF423, ZNF436, ZNF444, ZNF449, ZNF462, ZNF511, ZNF511-PRAP1, ZNF518B, ZNF532,
ZNF598, ZNF609, ZNF638, ZNF641, ZNF654, ZNF667, ZNF784, ZRANB2, ZSCAN29, ZYG11B, ZYX, ZZEF1

Targets supported by HITS-CLIP, Luciferase Reporter Assay (2):
PTEN, JAG1

Targets supported by HITS-CLIP, Microarrays (96):
ABCF1 ABR ADSS2 ANKRD52 ATP1B3 ATP2A2 B4GALT2 C9orf78 CCNE2 CD151 CD63 CENPL CEP152 CEP41 CHEK1 CKAP5 CKS1B CLDN1 CLPB CPEB4 DCXR DOLPP1 DPY19L3 E2F8 ECH1
EDF1 EFR3B EIF4G1 ENTREP3 FAABTP FDPS FHIP1A GALNT18 GPI GRN GSTP1 HDAC9 HIVEP2 HMGN4 HSD17B8 IPO11 ITPR3 KLHDC3 KPNB1 LONP1 MAPRE3 MCM3 MCM4 MED20 MMS19
MON1B MPDU1 MPI MTHFD1 MTMR7 N4BP2 NAA15 NAV2 NCAPD3 NUP205 PAFAH1B3 PEMT PGK1 PNPLA2 POLE3 POMK PORCN PRDX4 PREB PRKAR2A PSMB8 PSMD10 PSMD2 PTPA PTTG1
RABGGTA RRM1 SCD SEC24C SLC10A3 SLC25A22 SLC25A3 SLC26A4 SLC7A11 TBPL1 TICRR TMEM109 TMEM150A TNFAIP1 TRIP10 USP10 USP11 WDR83OS YWHAB ZBTB20 ZDHHC24

Targets supported by HITS-CLIP, Microarrays, Other (5):
PLXNB1, ARL2, RASA1, GALNT7, AP3B1

Targets supported by HITS-CLIP, PAR-CLIP (22):
LRPPRC, TM9SF3, SLC30A1, SEC61A1, EIF2B4, HNRNPL, TLE4, FERMT2, PPP1CB, ACSL3, LARS1, CAPRIN1, PRR14L, MYO5A, GABARAP, EZH1, ACAA2, PHLDA3, SLC38A2, SETD1A, ACVR1B, RELCH

Targets supported by Luciferase Reporter Assay (4):
- CD276 (CD276 molecule)
- ING4 (inhibitor of growth family member 4)
- SRGAP2C (SLIT-ROBO Rho GTPase activating protein 2C)
- TP53 (tumor protein p53)

Targets supported by Microarrays (395):
H3C8, RPL13, SLC2A1, RIBC2, RIDA, RPL27A, SLC37A4, RPS3, GNPDA1, CENPP, CENPM, DNASE1L1, EXO1, CLIP4, C12orf57, MYBL2, MCM10, JPT2, ORC1, POLR1E, COA3, HSD17B10, PRIM1, H4C15, RASSF5,
FIRRM, IFRD2, GINS3, PLOD1, FANCA, RPAP1, EMC3, OR51B4, TIPIN, TYMS, CYB561, CEP85, ZNF347, PIGW, TMEM14A, SLC9A1, CDC23, LDHB, PPP2R3C, CEP15, EIPR1, E2F1, FGF1, ESPL1, DEPDC4,
CCBE1, POLQ, TM7SF2, WDHD1, BRCA2, HSPE1, PCLAF, IFI35, BAIAP2L1, BTN3A1, RPL7L1, EXOSC2, NDC1, SKA3, CDC45, TNFRSF1B, SMIM30, FABP6, H3C7, AGMAT, C8orf33, MMP9, MAPK3, GUCD1, CHAF1A,
NAGA, CXCL2, NFKBIZ, CEP55, BST2, GINS2, SPAG5, SDF2L1, EIF4A3, KIF18A, ZNF780B, MELK, TMED9, WDR76, KIF2C, GMNN, CDK1, MAD2L1, POLD3, MRPS12, LRRCC1, OIP5, PCNA, GSTO1, GPN3,
NADK, CIAPIN1, ZNF215, MFN2, INTS2, MCM2, NCAPG2, PFKFB4, FANCM, TMEM60, POLE, TTF2, ANKRD1, CCNB2, ATAD2, SPC24, TAB3, DUT, FEN1, RWDD1, RUSC1, BCKDK, CXCL1, FANCI, PKMYT1,
TXLNA, RMI1, CDIPT, DDIAS, IKZF5, NCAPG, TROAP, RFC3, GINS1, FAM111B, TK1, SLC35A4, ASF1B, AOX1, CDC25A, ID2, GRAMD1A, HROB, BRCA1, CDT1, DSCC1, DONSON, BOD1L1, FAM174B, POLA1,
GGCT, CDK6, COL12A1, XRCC2, TMED5, TMEM43, MMS22L, STARD8, RNASEH2A, NCAPH, RAD51, RAB3D, GGH, VEPH1, FANCE, NEIL3, RFC5, CDCA3, SLC41A2, AP2A1, BLM, NRM, FOXM1, UGGT1, SHCBP1,
CMTM7, CDCA7L, SLC17A9, SLC25A10, FAM234B, MLEC, PPME1, SLC5A6, ALDOC, POLA2, CYLD, MRPL21, PLPP5, TCF19, ZNF730, NAGPA, DPP4, SRD5A1, HK2, PLK1, SLC75A1, TPP1, UCHL1, SLC39A7, CABLES2,
SUV39H1, H1-5, PXDNL, C3, PGD, GOLPH3L, FOXRED2, UTS2R, NECTIN1, CXCL8, FBXO5, HADH, RPL39L, PDP2, INTS14, PRR11, SLCO4A1, ANP32E, ALYREF, TMEM147, LIMK1, LYAR, CCDC167, ANKRD34C, ZDHHC21,
CHAF1B, ARHGAP11A, RRM2, TMEM258, FANCB, SPATA4, MCM5, STAG1, METTL26, SLC29A1, MND1, SLC47A1, ZWILCH, DEPDC1B, MCM6, ZC3H12C, RFC4, TBC1D13, DIAPH3, POLE2, PGP, REEP4, ASB5, HMGB3, CENPO,
BUB1, ERI1, MINDY2, SCAMP3, AURKB, MCCC2, MANBAL, TMUB1, FDXACB1, ZNF621, TACC3, BRIP1, ARK2N, HBE1, ARF5, SLC25A51, ZDHHC12, BRI3BP, UBE2S, ALDH1B1, DHRS13, CD163L1, AP4E1, CIDEB, STRIP2,
KIF24, MIEF1, RPS7, ABCC2, NDUFS7, NUF2, HELLS, MXD1, DYNC2I2, STIL, CDCA5, COQ9, MFSD12, RPP25L, NAP1L4, CNTLN, CCDC34, TIMELESS, SLC25A19, MYDGF, CDCA4, TNIP3, RPL12, LRRC59, GEM,
BDKRB1, ZWINT, VKORC1, ATAD5, TNFRSF9, DHFR, CENPI, SKA1, NANS, MARCHF3, ZBTB38, IL1A, TGFBRAP1, CLUH, MCM7, GINS4, RANBP1, ZFP69B, PBK, UBE2T, TMEM201, PFAS, FANCG, BNIP3, ORC6,
RCCD1, H2AC15, CHCHD2, ALG3, RNF26, FANCD2, CRYBG3, GEN1, ERG28, SERPINE1, HASPIN, ATP2A3, CCNF, KIF15, RETREG2, DNAJC16, PLA2G15, RAD54L, PLOD2, TAS2R4, SLC35B1, AHCY, TXNIP, RFC2, SACS,
BIRC3, JAK2, TRIP13, RPS21, ENTPD7, ECHS1, NAPA, IMP4, COMT, CTNNAL1, PLK4, RHPN2, SMYD5, BDH1, C1orf74, DCTN5, VPS25, CCDC171, UQCRC1, KNTC1, TMED8, CDK2, PPP2R1A, NAV3, H4C14,
FMO3, TIMM8A, SUV39H2, TMEM106C, CDC7, GTSE1, DTL, KHK, H2BC14, EVI2B, SNRPB, ATP5MJ, LIN9, ITGB3BP, RPL37A, TADA3, GTF2F1, BUB1B, CGA, AP2S1

Targets supported by Microarrays, Other (6):
- AHSA1 (activator of HSP90 ATPase activity 1)
- CPNE7 (copine 7)
- FLOT1 (flotillin 1)
- HSPD1 (heat shock protein family D (Hsp60) member 1)
- MAP2K5 (mitogen-activated protein kinase kinase 5)
- YWHAQ (tyrosine 3-monooxygenase/tryptophan 5-monooxygenase activation protein theta)

Targets supported by Microarrays, PAR-CLIP (3):
- BSG (basigin (Ok blood group))
- GLA (galactosidase alpha)
- OTUD4 (OTU deubiquitinase 4)

Targets supported by PAR-CLIP (15):
- AP3S2 (adaptor related protein complex 3 subunit sigma 2)
- CAND1 (cullin associated and neddylation dissociated 1)
- CCND2 (cyclin D2)
- CKAP4 (cytoskeleton associated protein 4)
- CLDN12 (claudin 12)
- DIS3 (DIS3 exosome endoribonuclease and 3'-5' exoribonuclease)
- DLX1 (distal-less homeobox 1)
- GPR180 (G protein-coupled receptor 180)
- GTF3C4 (general transcription factor IIIC subunit 4)
- JPT1 (Jupiter microtubule associated homolog 1)
- KBTBD6 (kelch repeat and BTB domain containing 6)
- MBD4 (methyl-CpG binding domain 4, DNA glycosylase)
- PANK1 (pantothenate kinase 1)
- PRKAR1A (protein kinase cAMP-dependent type I regulatory subunit alpha)
- SPOCK2 (SPARC (osteonectin), cwcv and kazal like domains proteoglycan 2)
